microRNA set: negative regulation of Kit signaling pathway (GO:1900235)
Species: Mus musculus
Database: miEAA, GO Annotations indirect mature

microRNAs (1):
- mmu-let-7b-5p
